# ZFHX3 (zinc finger homeobox 3)

Organism: Homo sapiens
Source: ChEA3 tissue library, other lower GI
Content: genes co-expressed with the factor in samples of this tissue

Co-expressed genes (300):
FEZF2 IGFBP1 EPYC HSD11B1 NPAP1P4 CHRDL1 IL33R SP8 CSHL1 CTC-339O9.2 SKOR2 LRRC15 KRT16P6 CRLF1 PRL RGCC PRG2 ERVV-2 CSH1 XAGE2 PCDH20 REXO1L2P CH507-236L23.4 WNT1 RP11-382F24.1
MTND4P22 LMOD3 CAB39L CNR1 ABI3BP LL0XNC01-73E8.1 TAFA4 PAPPA2 MTND6P11 GALNT15 ISM2 RP11-506K19.2 USP17L16P E2F3P1 IFI44L PSG8 RP11-62G11.1 GH2 ANKRD30BL THEM7P PSG3 CCER1 HBA1 PF4 RP11-231C14.5
ERVV-1 ST3GAL5 RP11-307I2.1 WNT10B PPBP ECM1P2 KRT14 STUM CRH PRUNE2 CYP19A1 RP11-297K7.1 HBB CFH FCGR3B GAS1 SERPINB2 MTCO2P33 ATP13A3 PZP AC093850.1 DUX4L28 RP11-767C6.1 TUBB4BP4 RP11-697E23.1
RP11-441A11.1 DUX4L16 SLC4A1APP2 RP11-51L5.4 KDR AC023128.2 AKR1C5P PPP1R10P1 PHOSPHO1 IGFBP3 FCGR1CP RP11-294C11.10 RP11-301G23.1 RP11-618M23.1 DCN IFIT3 COL4A4 ADAMTS5 TIMP3 FAM89A FRG2JP OR10AA1P RP11-1033H12.3 SIPA1L2 CDCP2
SCRT2 PRLR IPO8P1 CSH2 FCGR2C SERPINA3 GH1 MTCO2P5 RP11-728D14.6 CTD-3093B17.2 AC007383.6 PLXNA4 LACTBL1 CXCR2 SAPCD2P3 PSG2 GOLGA5P1 PPEF2 PTGES3P5 OR8B3 NEK4P2 PCED1CP ELOA3P RP11-582E3.5 LUM
TRBV21OR9-2 IRS2 PSG11 MMRN1 RP11-241I20.4 MAPRE1P3 OR8D2 RP11-276H19.4 RP11-321E2.5 LVRN DKK1 AC005741.2 OR52E6 MSR1 STON1-GTF2A1L CTC-311G1.2 POU3F2 CTC-327F10.1 IFIT2 DDX39AP1 TRBV14 ABLIM2 TUBB8P4 PGBD4P6 C5orf47
RP11-170L9.1 PAPPA OAS2 CD59 HCG4P8 OMD COX5AP2 RP11-758M4.3 RSAD2 KATNBL1P1 PAICSP6 EFEMP1 RP11-90P16.1 AKIRIN1P2 FAM90A14 RP11-169D4.4 CICP23 AADACL2 CHSY1 RP11-322D14.1 RP11-263I1.1 IFIT1 NLRP10 RP11-736I10.2 FCGR3A
RP11-395M19.1 TUBB1 KRT16P4 DDX43P1 RP11-423F24.3 TUBA3C BRI3P1 SCARA5 CSNK1A1L TPT1P11 RFPL4AP3 GREB1 SAMD9L NRSN1 TRIM6-TRIM34 OR10AC1 HK2 SAMD9 USP17L24 USP17L25 USP17L26 CTD-2269E23.2 WBP1LP1 LINC02694 TNFRSF10C
DUX4L32 HBM PTP4A1P7 ALAS2 TEX13B ENPP2 SIGLEC1 CTAGE6 FLT1 P4HA3 OFD1P7Y FCGR1BP OAS3 GBP5 RP11-560G2.2 IFI44 RP11-142I2.1 SSMEM1 RP1-145M24.1 RP11-613E4.5 RP11-69H7.4 TAGAP CLEC2D RP3-508D13.1 CARD18
MTCO3P5 WBP1LP8 SIRPB1 STAT1 TNFRSF11B PSMA2P2 AC012314.19 SHISAL1 HBA2 TENT5C SNCA KALRN TREML2 RP11-191A15.4 LGALS16 GATA3 RP11-91J3.1 HERC6 CDCA4P3 MTCO3P42 AC109344.1 SEMA7A RP11-486E2.1 MRGPRD RPS17P14
CEP295NL HMGN2P16 RP11-503I22.2 MTND3P9 VGLL3 ADORA2BP1 PSG10P LPL OR9A4 AWAT1 XAGE3 KRT1 PSG6 CYP26B1 DAPP1 CRIM1 RP11-409O11.3 VDAC1P12 ZIC5 RP11-676B18.2 AIFM1P1 CXCR1 PPY2P SLFN14 GREB1L
AC010970.2 DCAF13P2 AC018634.9 BNIP3P3 OR8B9P PSG9 PKD2L1 FERMT2 SPEM2 CGA COL4A3 ATP5PBP6 RELN IFI6 USF1P1 TBX21 RP11-419N10.5 SNRPBP1 RP11-872D17.8 CEACAMP9 SEMA3A HERC5 RP11-30H9.1 RP11-346C16.2 UBE2V1P5
